Complex Endometrial Hyperplasia
Homo sapiens, Harmonizome dataset DisGeNET Gene-Disease Associations

Link: https://www.disgenet.org/browser/0/1/0/C0349578
Set type: disease
Association: gene-disease associations curated from genetic association studies
Measurement: genetic association by data aggregation from genome-wide association and other genetic association studies

Genes (7):
CDKN1C, CELSR2, CSRP1, DDX1, PTEN, RASSF1, SLC2A1
